AGGRESSIVENESS IN ATTENTION DEFICIT HYPERACTIVITY DISORDER
Homo sapiens, Enrichr library GWAS Catalog 2025

Set type: genes mapped to variants associated with a trait
Resource: https://www.ebi.ac.uk/gwas

Genes (10):
- ACBD3 (acyl-CoA binding domain containing 3)
- CPNE4 (copine 4)
- CSMD1 (CUB and Sushi multiple domains 1)
- H3-3A (H3.3 histone A)
- MICAL2 (microtubule associated monooxygenase, calponin and LIM domain containing 2)
- NTM (neurotrimin)
- PHLPP1 (PH domain and leucine rich repeat protein phosphatase 1)
- SPINK2 (serine peptidase inhibitor Kazal type 2)
- SPMIP8 (sperm microtubule inner protein 8)
- UFM1 (ubiquitin fold modifier 1)
